membrane disassembly
Saccharomyces cerevisiae S288C, Gene Ontology annotations

The controlled breakdown of any cell membrane in the context of a normal process such as autophagy.

Identifier: GO:0030397
Synonyms: membrane breakdown; membrane catabolism; membrane degradation
Parent terms: is a cellular component disassembly; is a membrane organization
Child terms with annotated genes: multivesicular body membrane disassembly (1)
Aspect: biological process
Evidence codes: IDA direct assay; IMP mutant phenotype

Genes annotated directly (1):
- ATG15 (triglyceride lipase ATG15): involved in, IDA PMID:11085977; IMP PMID:11085977; IDA PMID:12499386
